Disease: CHEK2-related cancer predisposition
Species: Homo sapiens
Database: GenCC gene-disease validity submissions
Identifier: MONDO:0700271

Genes (1):
- CHEK2 (checkpoint kinase 2): definitive (autosomal dominant, Ambry Genetics); definitive (autosomal dominant, ClinGen) PMID:10673500 PMID:12094328
